Organism: Xenopus laevis
Source: Gene Ontology annotations
Aspect: cellular component
Evidence codes: ISS sequence or structural similarity

Genes annotated directly (1):
- exd1.L (exonuclease 3'-5' domain containing 1 L homeolog): part of, ISS

GO term: PET complex
A protein complex that is composed of at least EXD1, TDRD12 and some PIWI protein. The complex is required for MILI slicing-triggered biogenesis and loading of MIWI2 piRNAs.
Identifier: GO:1990923
Parent terms: is a protein-containing complex
